monocarboxylic acid metabolic process
Homo sapiens, Harmonizome dataset GO Biological Process Annotations 2025

The chemical reactions and pathways involving monocarboxylic acids, any organic acid containing one carboxyl (COOH) group or anion (COO-). (Gene Ontology, GO_0032787)

Link: http://amigo.geneontology.org/amigo/term/GO:0032787
Set type: biological process
Association: gene-biological process associations from curated gene annotations
Measurement: association by literature curation

Genes (128):
BCO2 SP8 GATM ST20-MTHFS UGT1A7 SCPEP1 NPC1 ACBD7 GBA2 GGT5 ABAT PER2 CPT1A HOGA1 FA2H PROC CYP2C8 ALKBH7 CYP1A2 LDHAL6A CYP4F11 GRHPR ACOT1 UGT1A8 CYP3A4
ABCB11 MSMO1 PDHA2 PNPLA8 SLC27A4 ACSF3 PCDHGA5 LDHA ACBD4 PANK2 CYP1A1 THEM4 SLC27A5 LDHAL6B CYP2S1 CD36 PPARG BAAT PANK4 LDHD ANGPTL3 UGT1A3 ACOT6 CYP2C9 CPT1B
ACSM1 ADH1A HLCS MGAT4A CROT AMACR CYP2C18 ACSF2 VDAC1 CYP26B1 AKR1C1 ALDH1A3 ALDH8A1 HSD17B10 UGT2A1 ACBD5 UGT2A2 DBI SLC6A8 PPARD LDHB SLC25A16 CYP4F12 PPARA DECR2
ADH1C PCCA ADH7 MTHFD1L FASN CYP2J2 ACSL3 KYNU ALDH1A2 MCCC1 PCDHB16 GGT1 AASDHPPT NR5A2 MECR LPL NAAA VNN1 PCCB ACOT4 ECHDC3 ADH6 AOAH UGT1A9 SYCP2
ACOT2 AASDH LDHC GLYAT SLC27A2 ACSBG2 HYI GAMT SGPL1 CYP4B1 CPT1C CYP26A1 SLC25A42 AGXT ADH1B CYP4A11 CYP3A5 ACADSB UGT1A1 PCDHB11 ACSL4 ACAA1 ACOT11 CYP3A7-CYP3A51P CYP27C1
IGF1 KRTAP11-1 VNN2
